# mitotic spindle pole body duplication

Organism: Candida albicans SC5314
Source: Gene Ontology annotations
Aspect: biological process
Evidence codes: IEA electronic annotation

Any spindle pole body duplication that is involved in the mitotic cell cycle.

Genes annotated directly (2):
- CAALFM_CR04020CA (centrin): acts upstream of or within, IEA
- TUB2 (beta-1 tubulin): acts upstream of or within, IEA

Identifier: GO:1903087
Synonyms: spindle pole body assembly involved in mitotic cell cycle; spindle pole body biogenesis involved in mitotic cell cycle; spindle pole body biosynthesis involved in mitotic cell cycle; spindle pole body duplication associated with nuclear envelope involved in mitotic cell cycle; spindle pole body duplication in cytoplasm involved in mitotic cell cycle; spindle pole body duplication involved in mitotic cell cycle
Parent terms: is a spindle pole body duplication; is a mitotic cell cycle process
